Organism: Homo sapiens
Source: TFLink, small- and large-scale evidence (part 1 of 3)

Targets (7571):
AAAS, AACS, AAMDC, AANAT, AAR2, AARD, AARS1, AARS2, AARSD1, AASDH, AASS, ABCA3, ABCA5, ABCA7, ABCB10, ABCB6, ABCB8, ABCC10, ABCC4, ABCC5, ABCD3, ABCD4, ABCF2, ABHD1, ABHD10,
ABHD11, ABHD12, ABHD13, ABHD14A-ACY1, ABHD14B, ABHD15, ABHD17B, ABHD18, ABHD3, ABHD4, ABI1, ABI2, ABI3BP, ABITRAM, ABL1, ABL2, ABLIM3, ABRAXAS2, ABT1, ABTB2, ACAA1, ACAD10, ACAD11, ACAD8, ACAD9,
ACADL, ACADSB, ACAN, ACAP2, ACAP3, ACAT1, ACBD3, ACBD5, ACBD6, ACBD7, ACER2, ACKR2, ACLY, ACO1, ACO2, ACOT13, ACOT8, ACOX1, ACOX3, ACOXL, ACP2, ACP6, ACSF2, ACSL3, ACSL4,
ACTA2, ACTB, ACTL6A, ACTL6B, ACTL8, ACTN1, ACTN2, ACTN3, ACTN4, ACTR10, ACTR1A, ACTR1B, ACTR2, ACTR3, ACTR5, ACTR8, ACVR1, ACVR1B, ACVR1C, ACVR2A, ACY1, ACYP1, ACYP2, ADAM10, ADAM11,
ADAM15, ADAM17, ADAM19, ADAM22, ADAM23, ADAM9, ADAMTS1, ADAMTS15, ADAMTS17, ADAMTS19, ADAMTS20, ADAMTS3, ADAMTS6, ADAMTSL3, ADAP2, ADAT1, ADAT2, ADAT3, ADCK1, ADCK2, ADCY2, ADCY7, ADD1, ADD2, ADGB,
ADGRB3, ADGRF2P, ADGRG6, ADGRL1, ADGRL3, ADGRV1, ADHFE1, ADISSP, ADNP, ADNP2, ADO, ADORA2A, ADPRM, ADPRS, ADRA2A, ADRA2B, ADRA2C, ADRB1, ADSL, ADSS2, AEBP2, AEN, AFDN, AFF1, AFF4,
AFG1L, AFG2A, AFG3L2, AFMID, AFTPH, AGA, AGAP1, AGBL1, AGBL2, AGBL3, AGBL4, AGFG1, AGFG2, AGL, AGO1, AGO3, AGO4, AGPAT3, AGPAT5, AGPS, AGT, AGTPBP1, AHCTF1, AHCY, AHCYL1,
AHCYL2, AHI1, AHNAK, AHSA1, AHSA2P, AIFM1, AIG1, AIMP2, AIRIM, AJAP1, AJUBA, AK2, AK4, AK5, AK7, AK9, AKAP1, AKAP10, AKAP12, AKAP13, AKAP3, AKAP5, AKAP7, AKAP8, AKAP9,
AKIP1, AKIRIN1, AKIRIN2, AKR1A1, AKR1D1, AKR7A2, AKT2, ALAD, ALCAM, ALDH1B1, ALDH1L2, ALDH2, ALDH3A2, ALDH5A1, ALDH6A1, ALDH7A1, ALG1, ALG11, ALG14, ALG2, ALG3, ALG6, ALG8, ALG9, ALKAL1,
ALKBH1, ALKBH2, ALKBH3, ALKBH4, ALKBH8, ALMS1, ALOX12, ALOXE3, AMACR, AMD1, AMDHD1, AMER1, AMFR, AMIGO2, AMN1, AMOT, ANAPC10, ANAPC15, ANAPC16, ANAPC2, ANAPC4, ANAPC5, ANAPC7, ANG, ANGEL2,
ANGPTL2, ANK3, ANKDD1B, ANKFY1, ANKHD1, ANKHD1-EIF4EBP3, ANKIB1, ANKLE2, ANKMY2, ANKRA2, ANKRD10, ANKRD11, ANKRD12, ANKRD13A, ANKRD13C, ANKRD13C-DT, ANKRD16, ANKRD17, ANKRD18A, ANKRD2, ANKRD23, ANKRD24, ANKRD26, ANKRD28, ANKRD31,
ANKRD34A, ANKRD35, ANKRD37, ANKRD39, ANKRD40, ANKRD46, ANKRD49, ANKRD52, ANKRD54, ANKRD62, ANKRD7, ANKS1A, ANKS1B, ANKS3, ANKZF1, ANLN, ANO4, ANO5, ANO6, ANO8, ANP32B, ANP32E, ANTXR1, ANTXRL, ANXA2R,
ANXA4, ANXA5, ANXA6, ANXA7, AOPEP, AOX1, AP1AR, AP1G1, AP1S1, AP1S2, AP2A1, AP3B1, AP3D1, AP3M1, AP3M2, AP4B1, AP4E1, AP4M1, AP5M1, AP5S1, AP5Z1, APAF1, APBA1, APBA3, APBB1,
APBB3, APC, APEH, APEX1, APEX2, API5, APIP, APLF, APLP2, APOLD1, APOO, APPBP2, APPL1, APPL2, APTX, AQP6, AQR, AR, ARAP1, ARAP2, ARAP3, ARB2A, ARCN1, AREG, AREL1,
ARF1, ARF3, ARF6, ARFGEF2, ARFGEF3, ARFIP1, ARFIP2, ARFRP1, ARG2, ARHGAP1, ARHGAP12, ARHGAP18, ARHGAP21, ARHGAP22, ARHGAP24, ARHGAP26, ARHGAP28, ARHGAP31, ARHGAP32, ARHGAP36, ARHGAP39, ARHGAP40, ARHGAP42, ARHGAP44, ARHGAP5,
ARHGAP6, ARHGDIA, ARHGEF11, ARHGEF12, ARHGEF16, ARHGEF18, ARHGEF28, ARHGEF3, ARHGEF37, ARID1A, ARID2, ARID4B, ARIH1, ARIH2, ARK2N, ARL1, ARL13B, ARL14EP, ARL15, ARL2, ARL2-SNX15, ARL3, ARL4A, ARL4D, ARL5A,
ARL5B, ARL6, ARL6IP1, ARL6IP6, ARL8B, ARMC1, ARMC10, ARMC2, ARMC3, ARMC6, ARMC7, ARMC9, ARMCX6, ARMH1, ARMH3, ARMH4, ARNT, ARNT2, ARPC1A, ARPC1B, ARPC2, ARPC3, ARPC4, ARPC4-TTLL3, ARPC5,
ARPC5L, ARPIN, ARPIN-AP3S2, ARRB2, ARRDC2, ARRDC3, ARRDC4, ARSK, ART3, ART5, ARV1, AS3MT, ASAP1, ASAP2, ASB13, ASB16, ASB6, ASB7, ASCC3, ASDURF, ASF1A, ASF1B, ASH1L, ASIC1, ASL,
ASNSD1, ASPH, ASPSCR1, ASRGL1, ASXL1, ASXL2, ASXL3, ATAD2, ATAD2B, ATAD3A, ATAD3B, ATAD5, ATCAY, ATF7, ATF7-NPFF, ATF7IP, ATG10, ATG12, ATG14, ATG16L2, ATG2A, ATG3, ATG4A, ATG4C, ATG5,
ATG7, ATG9A, ATIC, ATL1, ATL2, ATOX1, ATP10D, ATP11B, ATP13A1, ATP13A2, ATP13A4, ATP1B3, ATP2A2, ATP2A3, ATP2B1, ATP2B2, ATP2C1, ATP2C2, ATP4A, ATP5F1A, ATP5F1B, ATP5F1C, ATP5F1E, ATP5IF1, ATP5MC1,
ATP5ME, ATP5MF-PTCD1, ATP5MK, ATP5PB, ATP5PD, ATP5PO, ATP6AP1, ATP6AP1L, ATP6V0A1, ATP6V0A2, ATP6V0D1, ATP6V0E1, ATP6V1A, ATP6V1B2, ATP6V1C1, ATP6V1D, ATP6V1E2, ATP6V1F, ATP6V1G1, ATP7A, ATP7B, ATP8A1, ATP8B2, ATP8B4, ATPAF2,
ATR, ATRIP, ATRN, ATRNL1, ATRX, ATXN1, ATXN10, ATXN1L, ATXN2, ATXN2L, ATXN7, ATXN7L1, ATXN7L2, ATXN7L3B, AUH, AUNIP, AUP1, AURKA, AURKB, AURKC, AUTS2, AVL9, AVPI1, AVPR1A, AVPR1B,
AVPR2, AXDND1, AZI2, B3GALNT2, B3GLCT, B3GNT3, B4GALNT4, B4GALT1, B4GALT5, B4GALT7, B4GAT1, B9D1, B9D2, BACE1, BACH2, BAG1, BAG2, BAG5, BAIAP2L1, BANF1, BAP18, BATF3, BAX, BAZ1B, BBIP1,
BBOF1, BBS1, BBS10, BBS12, BBS4, BBS7, BBX, BCAM, BCAR3, BCAS2, BCAS3, BCAT2, BCCIP, BCDIN3D, BCKDHA, BCKDHB, BCKDK, BCL2L13, BCL2L2, BCL3, BCL7B, BCL7C, BCLAF1, BDKRB2, BECN1,
BEND3, BEND6, BET1, BEX1, BEX2, BEX3, BEX4, BFSP1, BHLHE40, BHLHE41, BHMT, BICD1, BICDL1, BICRAL, BIN1, BIRC2, BIRC3, BIRC5, BIRC6, BIVM, BIVM-ERCC5, BKGD, BLCAP, BLM, BLMH,
BLOC1S1, BLOC1S2, BLOC1S3, BLOC1S4, BLOC1S5, BLOC1S5-TXNDC5, BLTP1, BLTP2, BLTP3A, BLTP3B, BLVRA, BLVRB, BMAL2, BMF, BMP2K, BMP6, BMP8A, BMP8B, BMPER, BMPR1A, BMPR1B, BMPR2, BMS1, BNC2, BNIP1,
BNIP3L, BOD1, BOD1L1, BOLA1, BOLA3, BORA, BORCS5, BORCS7-ASMT, BORCS8, BPGM, BPTF, BRAF, BRAP, BRAT1, BRCA1, BRCA2, BRCC3, BRD3OS, BRD4, BRD8, BRD9, BRDT, BRF2, BRI3, BRINP2,
BRIP1, BRIX1, BRK1, BRME1, BROX, BRPF1, BRSK1, BRWD1, BSDC1, BSN, BSND, BSX, BTAF1, BTBD1, BTBD10, BTBD18, BTBD6, BTBD8, BTBD9, BTF3, BTF3L4, BTG1, BTG2, BTK, BTNL8,
BTRC, BUB1, BUB1B, BUB3, BUD13, BZW2, C10orf143, C10orf53, C11orf24, C11orf65, C11orf68, C11orf71, C11orf97, C11orf98, C12orf42, C12orf43, C12orf60, C14orf119, C14orf132, C14orf39, C15orf40, C15orf61, C16orf46, C16orf95, C17orf100,
C17orf75, C18orf32, C18orf54, C19orf12, C19orf25, C19orf44, C19orf47, C19orf73, C1GALT1C1, C1GALT1C1L, C1orf174, C1orf21, C1orf232, C1orf50, C1orf52, C1orf53, C1orf74, C1orf87, C1QL1, C1QTNF2, C1QTNF3, C1RL, C21orf58, C21orf91, C22orf23,
C22orf46P, C2CD2, C2CD2L, C2CD3, C2CD5, C2orf15, C2orf42, C2orf68, C2orf69, C2orf76, C2orf81, C2orf92, C3orf38, C3orf52, C3orf70, C3orf80, C3orf85, C4orf33, C4orf36, C4orf46, C5orf15, C5orf22, C5orf34, C5orf52, C5orf63,
C6orf120, C6orf141, C6orf52, C6orf62, C7orf25, C7orf57, C8G, C8orf33, C8orf44, C8orf48, C8orf74, C8orf76, C8orf88, C9, C9orf40, C9orf43, C9orf85, CA11, CA12, CA13, CA14, CA2, CA8, CA9, CAB39L,
CABCOCO1, CABP1, CABP7, CACHD1, CACNA1S, CACNA2D1, CACNA2D3, CACNB2, CACNG2, CACNG8, CACTIN, CACUL1, CADM2, CADM4, CADPS2, CAGE1, CALB2, CALCOCO2, CALCR, CALM1, CALM2, CALM3, CALN1, CALR3, CALU,
CAMK1, CAMK2B, CAMK2D, CAMK2G, CAMK2N1, CAMK2N2, CAMKMT, CAMLG, CAMSAP2, CAMSAP3, CAMTA1, CAMTA2, CAND1, CAND2, CANX, CAP1, CAPG, CAPN12, CAPN14, CAPN2, CAPN7, CAPRIN2, CAPS2, CAPZA1, CARD10,
CARD14, CARD19, CARF, CARINH, CARM1, CARMIL1, CARNMT1, CASC3, CASK, CASKIN2, CASP2, CASP3, CASP8, CASP9, CASR, CAST, CASTOR3P, CASZ1, CAT, CATSPERD, CATSPERG, CATSPERT, CAVIN3, CBFA2T2, CBFB,
CBLL1, CBLN1, CBLN3, CBR1, CBR3, CBR4, CBX1, CBX3, CBX5, CBX7, CBY1, CC2D1A, CC2D1B, CC2D2B, CCAR2, CCBE1, CCDC102B, CCDC107, CCDC117, CCDC120, CCDC121, CCDC122, CCDC124, CCDC126, CCDC127,
CCDC13, CCDC134, CCDC138, CCDC14, CCDC142, CCDC148, CCDC15, CCDC150, CCDC157, CCDC159, CCDC160, CCDC169, CCDC170, CCDC171, CCDC174, CCDC175, CCDC177, CCDC18, CCDC181, CCDC184, CCDC186, CCDC191, CCDC194, CCDC22, CCDC25,
CCDC28A, CCDC28A-AS1, CCDC3, CCDC30, CCDC32, CCDC38, CCDC40, CCDC42, CCDC43, CCDC51, CCDC57, CCDC59, CCDC6, CCDC61, CCDC62, CCDC66, CCDC69, CCDC7, CCDC71, CCDC71L, CCDC8, CCDC82, CCDC83, CCDC85A, CCDC85C,
CCDC86, CCDC87, CCDC88A, CCDC88C, CCDC90B, CCDC92, CCDC93, CCDC97, CCER1, CCKBR, CCL26, CCL27, CCL28, CCN3, CCNA2, CCNC, CCND2, CCND3, CCNG1, CCNG2, CCNH, CCNI, CCNJ, CCNJL, CCNK,
CCNL2, CCNO, CCNP, CCNT1, CCP110, CCPG1, CCR4, CCS, CCSAP, CCSER1, CCSER2, CCT4, CCT5, CCT6A, CCT8, CD164, CD22, CD274, CD276, CD2AP, CD300H, CD300LG, CD302, CD320, CD46,
CD55, CD58, CD6, CD72, CD8A, CDC123, CDC16, CDC20, CDC25A, CDC25C, CDC26, CDC27, CDC37L1, CDC40, CDC42, CDC42BPA, CDC42BPB, CDC42EP4, CDC42SE1, CDC50A, CDC5L, CDC6, CDC7, CDC73, CDCA2,
CDCA3, CDCA4, CDCA7, CDCA7L, CDCA8, CDH1, CDH2, CDH24, CDIN1, CDIP1, CDIPT, CDK1, CDK11A, CDK11B, CDK12, CDK13, CDK2, CDK20, CDK2AP2, CDK3, CDK4, CDK5RAP1, CDK8, CDKL2, CDKL3,
CDKL5, CDKN2A, CDKN2AIP, CDKN2C, CDKN3, CDNF, CDO1, CDS1, CEACAM5, CEACAM7, CEACAM8, CEBPA, CEBPD, CEBPE, CEBPG, CEBPZ, CEBPZOS, CELF1, CELF6, CELSR3, CEMIP, CENATAC, CENPA, CENPBD1P, CENPC,
CENPE, CENPH, CENPI, CENPK, CENPL, CENPM, CENPN, CENPO, CENPQ, CENPS, CENPU, CENPV, CENPW, CEP104, CEP112, CEP120, CEP126, CEP131, CEP135, CEP15, CEP152, CEP162, CEP19, CEP192, CEP250,
CEP290, CEP295, CEP350, CEP43, CEP57, CEP57L1, CEP63, CEP68, CEP70, CEP76, CEP78, CEP83, CEP85, CEP89, CEP95, CERK, CERS5, CES2, CES3, CETN2, CETN3, CFAP184, CFAP20, CFAP206, CFAP20DC,
CFAP210, CFAP221, CFAP276, CFAP298, CFAP298-TCP10L, CFAP300, CFAP36, CFAP410, CFAP418, CFAP43, CFAP44, CFAP45, CFAP52, CFAP53, CFAP54, CFAP57, CFAP58, CFAP61, CFAP69, CFAP70, CFAP96, CFAP97, CFAP97D1, CFDP1, CFH,
CGB1, CGB3, CGGBP1, CGRRF1, CHAC2, CHAF1A, CHAF1B, CHAMP1, CHCHD1, CHCHD2, CHCHD3, CHCHD4, CHCHD5, CHCHD6, CHCHD7, CHCT1, CHD1, CHD1L, CHD6, CHD8, CHD9, CHDH, CHEK2, CHERP, CHFR,
CHGB, CHIC2, CHIT1, CHKA, CHLSN, CHML, CHMP1A, CHMP1B, CHMP2A, CHMP2B, CHMP3, CHMP4A, CHMP4B, CHMP4C, CHN1, CHN2, CHP1, CHPF, CHPF2, CHRAC1, CHRM1, CHRM3, CHRNA5, CHST15, CHSY1,
CHSY3, CHTF8, CHTOP, CHUK, CHURC1, CHURC1-FNTB, CIAO1, CIAO2B, CIAO3, CIAPIN1, CIART, CIB1, CIB2, CIBAR2, CIC, CILK1, CILP, CIMAP3, CIMIP5, CINP, CIP2A, CIPC, CIRSR, CISD1, CISD2,
CIT, CITED2, CITED4, CKAP2, CKAP2L, CKLF, CKLF-CMTM1, CKMT2, CKS1B, CKS2, CLASP2, CLASRP, CLCC1, CLCN2, CLCN3, CLCN5, CLCN6, CLDN1, CLDN11, CLDN14, CLDN16, CLDN23, CLEC16A, CLHC1, CLIC4,
CLINT1, CLK1, CLMB, CLNS1A, CLOCK, CLPX, CLSPN, CLSTN1, CLSTN2, CLTA, CLTB, CLTC, CLTCL1, CLVS2, CLXN, CLYBL, CMAS, CMC1, CMSS1, CMTM2, CMTM4, CMTM7, CMTM8, CMTR1, CNBD2,
CNBP, CNGA1, CNGA4, CNIH1, CNIH3, CNIH4, CNKSR3, CNNM2, CNNM4, CNOT1, CNOT10, CNOT2, CNOT6, CNOT6L, CNOT7, CNOT8, CNOT9, CNPY2, CNPY3, CNPY4, CNR1, CNST, CNTD1, CNTFR, CNTLN,
CNTN4, CNTNAP2, CNTRL, CNTROB, COA1, COA3, COA5, COA6, COA7, COA8, COBL, COCH, COG1, COG2, COG4, COG6, COG7, COG8, COIL, COL12A1, COL16A1, COL19A1, COL24A1, COL25A1, COL27A1,
COL4A1, COL4A3, COL4A4, COL4A5, COLGALT1, COMMD1, COMMD10, COMMD2, COMMD3, COMMD3-BMI1, COMMD6, COMMD8, COMMD9, COMT, COMTD1, COP1, COPA, COPB2, COPE, COPG2, COPS3, COPS7B, COPZ1, COQ10A, COQ10B,
COQ4, COQ5, COQ9, CORO1C, CORO2A, CORO2B, CORO6, COTL1, COX10, COX11, COX14, COX15, COX18, COX19, COX20, COX5A, COX5B, COX6A1, COX7A2L, COXFA4, COXFA4L3, CPAP, CPD, CPEB2, CPEB3,
CPEB4, CPED1, CPLANE1, CPLANE2, CPNE1, CPPED1, CPS1, CPSF1, CPSF2, CPSF3, CPSF4, CPSF7, CPT1C, CR1L, CR2, CRABP2, CRACD, CRACDL, CRB2, CRBN, CREB1, CREB3L4, CREBBP, CREBL2, CREBRF,
CREBZF, CREG1, CREG2, CRELD1, CRELD2, CREM, CRIPAK, CRISPLD1, CRKL, CRLF3, CRLS1, CROT, CRPPA, CRTAP, CRTC1, CRTC3, CRY1, CRYBA1, CRYBG1, CRYBG3, CRYL1, CRYZ, CSAD, CSE1L, CSGALNACT2,
CSKMT, CSNK1A1, CSNK1D, CSNK1G1, CSNK1G3, CSNK2A1, CSNK2A2, CSPG4, CSRNP2, CSRP2, CSTF1, CSTF2, CSTF2T, CSTPP1, CT62, CTBP2, CTBS, CTC1, CTCF, CTDNEP1, CTDSP1, CTDSPL, CTDSPL2, CTF1, CTH,
CTHRC1, CTNNBIP1, CTNNBL1, CTNND1, CTNND2, CTNS, CTPS1, CTR9, CTSC, CTTNBP2NL, CTU1, CTXND1, CUEDC1, CUEDC2, CUL2, CUL3, CUL5, CUL9, CUX1, CWC15, CWC27, CWH43, CXCL12, CXCL2, CXCR4,
CXorf38, CXorf58, CYB561A3, CYB561D1, CYB561D2, CYB5A, CYB5D1, CYB5D2, CYB5R4, CYB5R5, CYCS, CYLD, CYP1A1, CYP20A1, CYP26B1, CYP27C1, CYP2E1, CYP2J2, CYP2R1, CYP2S1, CYP39A1, CYP46A1, CYP4F22, CYP4F3, CYP4V2,
CYTH1, CYTH3, CZIB, D2HGDH, DAAM1, DAB1, DACH2, DACT3, DAD1, DAGLA, DAO, DAPL1, DARS2, DBF4, DBI, DBNDD2, DBNL, DBP, DBT, DBX2, DCAF1, DCAF11, DCAF15, DCAF16, DCAF17,
DCAF7, DCAF8, DCAKD, DCBLD2, DCDC2, DCLK1, DCLRE1A, DCLRE1B, DCP1A, DCP1B, DCP2, DCPH1, DCPS, DCTD, DCTN1, DCTN4, DCTN5, DCTN6, DCTPP1, DCUN1D2, DCUN1D3, DCUN1D4, DCUN1D5, DDB2, DDHD1,
DDI2, DDIT4, DDOST, DDX18, DDX19A, DDX19B, DDX27, DDX28, DDX31, DDX39A, DDX3X, DDX4, DDX42, DDX46, DDX47, DDX49, DDX50, DDX51, DDX54, DDX55, DDX59, DDX6, DDX60, DECR1, DEDD,
DEDD2, DEF6, DEFB123, DEK, DELE1, DEMA1, DENND2A, DENND2B, DENND2C, DENND4A, DENND5A, DENND5B, DENND6A, DENND6B, DENR, DEPDC1, DEPDC1B, DEPDC4, DEPDC5, DEPDC7, DERL2, DERPC, DESI1, DESI2, DET1,
DEXI, DFFA, DFFB, DGCR6L, DGCR8, DGKE, DGKG, DGKI, DGLUCY, DGUOK, DHCR24, DHDDS, DHDH, DHH, DHRS1, DHRS13, DHRS3, DHTKD1, DHX15, DHX29, DHX34, DHX35, DHX36, DHX37, DHX40,
DHX57, DHX8, DHX9, DIAPH1, DIAPH3, DICER1, DIDO1, DIMT1, DIO1, DIP2A, DIPK1A, DIPK2A, DIRAS2, DIS3, DIS3L2, DISC1, DISP3, DIXDC1, DKC1, DKK1, DKK3, DLAT, DLEU1, DLG2, DLG4,
DLGAP5, DLL3, DLST, DLX1, DLX4, DMAC2L, DMAP1, DMC1, DMGDH, DMRT1, DMTF1, DMWD, DMXL2, DNA2, DNAAF10, DNAAF11, DNAAF3, DNAAF5, DNAAF6, DNAAF8, DNAAF9, DNAH11, DNAH2, DNAH3, DNAH7,
DNAI1, DNAI3, DNAI4, DNAI7, DNAJA1, DNAJA2, DNAJB1, DNAJB11, DNAJB14, DNAJB2, DNAJB5, DNAJB9, DNAJC1, DNAJC11, DNAJC13, DNAJC14, DNAJC16, DNAJC19, DNAJC2, DNAJC21, DNAJC24, DNAJC25, DNAJC25-GNG10, DNAJC27, DNAJC3,
DNAJC5, DNAJC5G, DNAJC8, DNAL1, DNALI1, DNASE1, DNASE1L1, DNASE2, DNM1, DNM1L, DNM2, DNM3, DNMBP, DNMT3A, DNMT3B, DNPH1, DNTT, DNTTIP1, DOCK3, DOCK4, DOCK7, DOCK8, DOCK9, DOLK, DOLPP1,
DONSON, DOP1A, DOP1B, DOT1L, DPCD, DPF2, DPH1, DPH3, DPH5, DPH6, DPH7, DPM1, DPM3, DPP6, DPP7, DPP8, DPY19L3, DPY19L4, DPY30, DPYSL2, DPYSL3, DR1, DRAM1, DRAM2, DRAP1,
DRC10, DRC3, DRC9, DRD1, DRG1, DRG2, DROSHA, DSC2, DSCC1, DSE, DSN1, DST, DSTN, DSTYK, DTD1, DTD2, DTL, DTNB, DTWD1, DTWD2, DTYMK, DUS1L, DUSP1, DUSP10, DUSP11,
DUSP12, DUSP16, DUSP18, DUSP23, DUSP3, DUSP4, DUSP6, DVL2, DYNC1I2, DYNC1LI1, DYNC2H1, DYNC2I1, DYNC2I2, DYNC2LI1, DYNLL1, DYNLRB1, DYNLT1, DYNLT2B, DYNLT3, DYRK1B, DYRK3, DZANK1, DZIP1, DZIP1L, DZIP3,
E2F3, E2F5, E2F6, E2F7, E2F8, E4F1, EAF1, EAF2, EAPP, EARS2, EBAG9, EBPL, ECE1, ECH1, ECHDC1, ECHDC2, ECI2, ECSIT, ECT2, EDA, EDAR, EDC3, EDC4, EDEM1, EDEM2,
EDEM3, EDF1, EDN1, EDRF1, EEA1, EEF1A1, EEF1AKMT1, EEF1AKMT2, EEF1AKMT4-ECE2, EEF1B2, EEF1E1, EEF1E1-BLOC1S5, EEF1G, EEF2, EEF2K, EEFSEC, EFCAB11, EFCAB12, EFCAB14, EFCAB6, EFCAB7, EFHB, EFHC1, EFHD1, EFL1,
EFNA4, EFNA5, EFNB1, EFNB2, EFNB3, EFR3A, EFR3B, EFTUD2, EGLN2, EGR1, EGR4, EHD2, EHD3, EHD4, EHHADH, EHMT1, EI24, EID2, EID2B, EIF1, EIF1AD, EIF1B, EIF2A, EIF2AK1, EIF2AK3,
EIF2AK4, EIF2B1, EIF2B2, EIF2B3, EIF2B4, EIF2B5, EIF2D, EIF2S1, EIF2S2, EIF2S3, EIF3A, EIF3B, EIF3D, EIF3H, EIF3I, EIF3J, EIF3K, EIF3M, EIF4A2, EIF4A3, EIF4B, EIF4E1B, EIF4EBP2, EIF4EBP3, EIF4ENIF1,
EIF4G2, EIF4H, EIF5A2, EIF5B, EIPR1, ELAC1, ELAPOR1, ELAPOR2, ELAVL1, ELAVL2, ELAVL3, ELAVL4, ELF2, ELK1, ELK3, ELK4, ELMOD1, ELMOD2, ELN, ELOA, ELOB, ELOF1, ELOVL1, ELOVL2, ELOVL4,
ELOVL5, ELP1, ELP2, ELP4, ELP6, EMC1, EMC10, EMC2, EMC3, EMC4, EMC6, EMC7, EMC8, EMC9, EME1, EME2, EMG1, EMILIN2, EMILIN3, EML4, EML5, EML6, EMP3, EMSY, EMX1,
EMX2, ENAH, ENDOD1, ENDOG, ENDOV, ENO1, ENO4, ENOPH1, ENOSF1, ENOX1, ENOX2, ENPP1, ENPP3, ENPP4, ENPP5, ENPP7, ENSA, ENTHD1, ENTPD4, ENTPD5, ENTPD6, ENTPD7, ENTR1, ENY2, EOGT,
EOLA2, EP300, EP400P1, EPB41, EPB41L2, EPB41L3, EPB41L4A, EPB41L4B, EPB41L5, EPC1, EPC2, EPG5, EPHA3, EPHA5, EPHA6, EPHA7, EPHA8, EPHB3, EPHX4, EPM2AIP1, EPN1, EPRS1, EPS15, EPS15L1, EPS8,
EPSTI1, ERAL1, ERAP1, ERBB2, ERBB4, ERBIN, ERC1, ERC2, ERCC3, ERCC4, ERCC6L, ERCC6L2, ERCC8, ERG28, ERGIC3, ERI2, ERI3, ERICH6, ERLEC1, ERLIN2, ERMAP, ERMP1, ERO1B, ERP29, ERP44,
ERRFI1, ERVK3-1, ESCO1, ESD, ESF1, ESPL1, ESPN, ESR2, ESRRA, ESYT1, ESYT3, ETAA1, ETF1, ETFA, ETFDH, ETFRF1, ETNK1, ETNPPL, ETS2, ETV1, ETV3, ETV6, EVA1C, EVL, EVPL,
EWSR1, EXD1, EXD2, EXD3, EXO1, EXO5, EXOC1L, EXOC2, EXOC5, EXOC6B, EXOC7, EXOC8, EXOSC1, EXOSC10, EXOSC2, EXOSC4, EXOSC5, EXOSC6, EXT1, EXTL2, EZH1, EZH2, EZR, F11R, F2R,
F2RL1, F3, F5, F8, FA2H, FAABTP, FAAH, FAAP20, FAAP24, FADS2, FADS3, FAF1, FAF2, FAHD2A, FAIM, FAM110A, FAM114A2, FAM117A, FAM117B, FAM120C, FAM124A, FAM131A, FAM133A, FAM133B, FAM135B,
FAM13A, FAM149B1, FAM151A, FAM151B, FAM161B, FAM162A, FAM162B, FAM168A, FAM171B, FAM174A, FAM180A, FAM187A, FAM193A, FAM193B, FAM199X, FAM204A, FAM20B, FAM216A, FAM219B, FAM220A, FAM221B, FAM222B, FAM227A, FAM227B, FAM228B,
FAM229B, FAM234A, FAM234B, FAM237A, FAM237B, FAM241B, FAM24B, FAM32A, FAM3C, FAM43A, FAM47E, FAM50B, FAM53A, FAM76A, FAM81A, FAM89A, FAM89B, FAM8A1, FANCA, FANCB, FANCC, FANCD2, FANCD2OS, FANCG, FANCI,
FANCL, FANCM, FANK1, FAR1, FARP2, FARS2, FAS, FASTK, FASTKD2, FASTKD3, FASTKD4, FASTKD5, FAT1, FAT4, FATE1, FAU, FAXC, FBF1, FBH1, FBL, FBLL1, FBRS, FBXL12, FBXL13, FBXL17,
FBXL18, FBXL19, FBXL20, FBXL3, FBXL5, FBXL7, FBXL9P, FBXO10, FBXO15, FBXO17, FBXO21, FBXO22, FBXO28, FBXO3, FBXO30, FBXO31, FBXO32, FBXO33, FBXO34, FBXO36, FBXO38, FBXO39, FBXO4, FBXO41, FBXO42,
FBXO45, FBXO48, FBXO5, FBXO7, FBXW11, FBXW2, FBXW4, FBXW5, FBXW7, FBXW8, FBXW9, FCF1, FCHO2, FCHSD1, FCHSD2, FDPS, FDX2, FECH, FEM1A, FEM1B, FERRY3, FEZ1, FGD4, FGD6, FGF1,
FGF11, FGF16, FGF18, FGF22, FGF5, FGF9, FGFR1, FGFR1OP2, FGFR3, FGGY, FHAD1, FHIP1A, FHIP1B, FHIT, FHOD1, FIBCD1, FIG4, FIGN, FIMP1, FIP1L1, FIS1, FITM2, FKBP10, FKBP14, FKBP15,
FKBP3, FKBP4, FKBP7, FKTN, FLAD1, FLCN, FLII, FLOT2, FLT1, FLT3, FLT3LG, FLVCR1, FLVCR2, FLYWCH1, FLYWCH2, FMC1, FMN1, FMNL1, FMNL2, FMO5, FMR1, FN3KRP, FNBP1, FNBP1L, FNDC1,
FNDC3A, FNDC3B, FNDC8, FNIP1, FNIP2, FOLR3, FOS, FOSB, FOSL2, FOXA1, FOXA2, FOXD1, FOXD3, FOXF2, FOXI3, FOXK2, FOXM1, FOXN2, FOXN3, FOXN4, FOXO3, FOXO6, FOXP2, FOXP4, FOXQ1,
FOXRED1, FOXRED2, FPGT, FRA10AC1, FRAS1, FRAT1, FRAT2, FREM2, FREM3, FRMD3, FRMD4B, FRMD5, FRMD7, FRMPD3, FRS2, FRS3, FRY, FRZB, FSAF1, FSD1, FSD1L, FSIP1, FSIP2, FSTL1, FTCDNL1,
FTH1, FTL, FTSJ1, FUBP1, FUCA1, FUCA2, FUNDC1, FUS, FUT2, FUT4, FUT9, FUZ, FXR2, FXYD2, FXYD3, FXYD5, FYB2, FYCO1, FYN, FYRD1, FYTTD1, FZD1, FZD3, FZD4, FZD8,
FZR1, G0S2, G2E3, G3BP1, G3BP2, G6PC3, GAB1, GABARAP, GABARAPL1, GABPB1, GABPB2, GABRB1, GABRQ, GADD45GIP1, GADL1, GAK, GALK2, GALNS, GALNT10, GALNT11, GALNT13, GALNT2, GALNT4, GALNT8, GALR2,
GALT, GAN, GANC, GAPDH, GAPVD1, GAR1, GAREM1, GAREM2, GARS1, GAS2, GAS2L3, GAS7, GATA1, GATA6, GATAD1, GATAD2A, GATB, GATC, GATM, GBF1, GCA, GCAT, GCC2, GCFC2, GCH1,
GCHFR, GCLM, GCM2, GCN1, GCNA, GCNT7, GCSH, GDAP1, GDAP2, GDE1, GDF15, GDF5, GDF9, GDNF, GDPD1, GDPGP1, GEM, GEMIN2, GEMIN5, GEMIN6, GEMIN7, GEMIN8, GEN1, GET1, GFER,
GFM2, GFOD1, GFOD2, GFPT1, GFRA1, GFRA2, GFY, GGA1, GGA3, GGCT, GGCX, GGH, GGPS1, GGT1, GGT7, GHR, GHSR, GID4, GID8, GIGYF2, GIN1, GINM1, GINS1, GINS4, GIPC1,
GIPC2, GIT2, GJA3, GK, GK5, GLA, GLB1, GLB1L, GLCCI1, GLCE, GLG1, GLIPR1L1, GLIPR1L2, GLIS1, GLMN, GLO1, GLOD5, GLRA1, GLS, GLS2, GLT8D1, GLT8D2, GLTP, GLUD1, GLYATL1,
GLYATL2, GLYR1, GMCL1, GMDS, GMEB2, GMFG, GMNN, GMPPA, GMPS, GNA13, GNAI3, GNAS, GNAT2, GNB1L, GNB4, GNG10, GNG11, GNG12, GNG3, GNG5, GNL2, GNL3L, GNPAT, GNPDA1, GNPDA2,
GNPTAB, GNPTG, GNS, GOLGA2, GOLGA3, GOLGA4, GOLGA5, GOLGA7, GOLGA8A, GOLGB1, GOLPH3, GOLT1B, GON4L, GOPC, GORAB, GOSR1, GOSR2, GOT1, GOT2, GPAT3, GPATCH1, GPATCH11, GPATCH2, GPATCH2L, GPATCH3

Transcription factor: TBL1X (transducin beta like 1 X-linked)
